Organism: Macaca mulatta
Source: Gene Ontology annotations
Aspect: biological process
Further genes annotated only to more specific terms: 683
Evidence codes: IEA electronic annotation

Genes annotated directly: involved in, IEA (24):
MGAT1, HK1, B3GALNT1, B3GALT5, B3GALT2, DGUOK, HKDC1, POMGNT1, GFPT2, B3GNT9, pgi, HK3, B3GALT4, B3GALT9, GPI, B3GNT5, B3GALT1, HK2, GFPT1, GCKR, DCK, DNPH1, B3GNT4, B3GNT8

GO term: carbohydrate derivative metabolic process
The chemical reactions and pathways involving carbohydrate derivative.
Identifier: GO:1901135
Synonyms: carbohydrate derivative metabolism
Parent terms: is a metabolic process
Child terms with annotated genes: fructose 6-phosphate metabolic process (7); fructose 2,6-bisphosphate metabolic process (4); aminoglycan metabolic process (65); amino sugar metabolic process (33); pentose-phosphate shunt, oxidative branch (4); glycoprotein metabolic process (283); nucleoside metabolic process (41); nucleotide-sugar metabolic process (36); 2'-deoxyribonucleotide metabolic process (35); glycoside metabolic process (13); glyceraldehyde-3-phosphate metabolic process (7); ribose phosphate metabolic process (214); fructose 1,6-bisphosphate metabolic process (6); beta-D-galactose catabolic process via UDP-galactose, Leloir pathway (4); glucose 6-phosphate metabolic process (19); D-xylulose 5-phosphate metabolic process (1); alditol phosphate metabolic process (12); carbohydrate derivative catabolic process (167); carbohydrate derivative biosynthetic process (459); liposaccharide metabolic process (82)
